CG32264-RB
Drosophila melanogaster, TFLink, small- and large-scale evidence

Targets (23):
Art3, CenG1A, CG10249-RJ, CG13501, CG8320, CG8353, CG8360, CG8372, CHMP2B, CIA30, eIF2Bbeta, Kank, l(2)gd1, Mppe, mRpS10, mRpS23, PAN3, pds5, Pex11, Reps, t-cup, Tcs5, Ugalt
